TLN2
Homo sapiens, Harmonizome dataset Pathway Commons Protein-Protein Interactions

talin 2. This gene encodes a protein related to talin 1, a cytoskeletal protein that plays a significant role in the assembly of actin filaments and in spreading and migration of various cell types, including fibroblasts and osteoclasts. This protein has a different pattern of expression compared to talin 1 but, like talin 1, is thought to associate with unique transmembrane receptors to form novel linkages between extracellular matrices and the actin cytoskeleton. [provided by RefSeq, Jul 2008] (NCBI Entrez Gene Database, 83660)

Link: http://www.ncbi.nlm.nih.gov/gene/83660
Set type: interacting protein
Association: protein-protein associations from low-throughput or high-throughput protein-protein interaction data
Measurement: association by data aggregation

Genes (1040):
ABCF1, ABCF3, ABL1, ABR, ACAP2, ACOT11, ACTA1, ACTB, ACTL6A, ACTN4, ACTR1A, ACTR2, ADAM10, ADNP, ADRA1B, ADRM1, AFG2A, AGA, AGK, AHNAK, AHSG, AIDA, AKAP8, AKT1S1, ALB,
AMPD3, ANAPC1, ANAPC2, ANAPC7, ANKRD11, ANLN, ANXA1, ANXA11, ANXA2, ANXA3, ANXA4, ANXA5, ANXA6, ANXA7, ANXA9, AP1B1, AP1G1, AP1M1, AP1M2, AP2A1, AP2B1, AP3D1, AP4E1, APOA1, APOA2,
APOA4, APOC1, APOC2, APOC3, APOE, ARAP1, ARCN1, ARF1, ARF4, ARFIP1, ARGLU1, ARHGAP35, ARHGAP8, ARHGEF1, ARHGEF10L, ARHGEF2, ARID1A, ARL1, ARL2, ARL6IP1, ARL8A, ASAH1, ASPSCR1, ATG5, ATG7,
ATM, ATP6V0C, ATP6V0D1, ATP6V1A, ATP6V1B2, ATP6V1C1, ATP6V1C2, ATP6V1D, ATP6V1E1, ATP6V1G1, ATP6V1H, AURKB, BAZ1A, BAZ1B, BBC3, BCAP29, BCAP31, BCAS2, BCCIP, BCLAF1, BET1, BID, BIN1, BLOC1S5, BLOC1S6,
BRD2, BRD4, BRD7, BRD8, BTAF1, BUB1, BUB1B, BUB3, BZW1, C4A, CAB39, CABLES1, CACNA1I, CACYBP, CADPS2, CALR, CAMTA1, CANX, CAPG, CAPZA1, CARD10, CASK, CCDC50, CCDC85C, CCNB1,
CCND1, CCT2, CCT3, CCT4, CCT5, CCT6A, CCT7, CCT8, CDC16, CDC20, CDC23, CDC27, CDC42, CDC42BPB, CDC45, CDC5L, CDC73, CDCP1, CDIPT, CDK1, CDK4, CDK5, CDK9, CDKN2AIP, CENPV,
CEP43, CEP44, CFB, CFD, CFH, CFL1, CHD1L, CHD3, CHD4, CHD8, CHEK1, CHERP, CHKB, CHMP1A, CHMP1B, CHMP2A, CHMP5, CHP1, CISD2, CKAP5, CLASP1, CLCA2, CLINT1, CLTA, CLTC,
CNN2, CNOT1, CNOT10, CNOT12, CNOT3, CNPY3, COG3, COG4, COMMD3, COPA, COPB1, COPB2, COPE, COPG1, COPG2, COPS5, COPZ1, CPNE1, CPNE3, CPSF2, CPSF3, CPSF7, CRB1, CROT, CSE1L,
CSNK1A1, CSNK2A2, CST3, CSTF3, CTNNA1, CTNNB1, CTNND1, CUL1, CWC15, DCC, DCD, DCTN2, DCTN3, DDB1, DDX17, DDX19A, DDX19B, DDX39A, DDX39B, DDX3X, DDX41, DDX42, DDX47, DDX5, DDX6,
DEPDC7, DERL1, DGKG, DGKK, DGKQ, DIAPH1, DICER1, DIDO1, DMAP1, DMD, DNAJA1, DNM1L, DNM2, DNMBP, DOCK1, DOCK5, DOCK6, DOCK8, DRG1, DSP, DST, DTYMK, DUSP3, DYNC1H1, DYNC1I2,
DYNC1LI1, DYNC1LI2, ECSIT, ECT2, EDC4, EEF1A1, EFTUD2, EHD1, EHD4, EHMT1, EIF2B1, EIF2B2, EIF2B3, EIF2B4, EIF2B5, EIF2D, EIF2S3, EIF3B, EIF3G, EIF3I, EIF4A1, EIF4A2, EIF4A3, EIF4G2, EIF5B,
ELAVL1, ELF2, ELMO3, ELP1, ENAH, EPB41L2, EPB41L3, EPHA2, EPPK1, EPS8, EPS8L2, EPS8L3, ERAL1, ERCC1, ERCC6L, ERGIC1, ERGIC3, ERLIN1, ERLIN2, ETF1, ETV6, EWSR1, EXOC1, EXOC2, EXOC3,
EXOC4, EXOC5, EXOC6, EXOC7, EXOC8, EXOSC10, F2, F7, FAF1, FANCD2, FANCI, FASN, FEN1, FERMT1, FGA, FGD4, FHOD1, FLNB, FLOT1, FN1, FNBP1L, FOS, FRMPD3, FUS, GAA,
GABBR1, GAPDH, GARIN5B, GATAD2A, GBF1, GCN1, GDI2, GEMIN4, GEMIN6, GFAP, GIGYF2, GJC2, GLYR1, GMPS, GNA11, GNAI1, GNAI2, GNAI3, GNAS, GNB1, GNB3, GOLGB1, GOLIM4, GOLPH3, GOPC,
GOSR1, GOSR2, GPRC5A, GPS2, GRAP2, GRB2, GRIPAP1, GSDME, GSK3B, GSN, GTF2I, GTF3C2, GTF3C5, GTPBP1, GULP1, HAUS7, HBA2, HBS1L, HCFC1, HDAC1, HDAC2, HDLBP, HELLS, HGS, HIC2,
HIP1R, HIRA, HLA-C, HLTF, HNRNPA2B1, HNRNPC, HNRNPF, HNRNPH1, HNRNPK, HNRNPM, HNRNPU, HOOK1, HP, HPX, HSP90AA1, HSP90AB1, HSP90B1, HSPA12A, HSPA1B, HSPA5, HSPA6, HSPA8, HSPB1, HSPD1, HTT,
HUWE1, IGDCC4, IGHG1, IGHG2, IGKC, ILF2, ILKAP, INTS1, INTS3, INTS6, INTS8, IPCEF1, IPO5, IPO7, IPO9, IQGAP1, IQGAP2, IQGAP3, IST1, ITGA2, ITGB2, ITGB5, ITIH1, ITPK1, JAK1,
JARID2, KANSL1, KCNMA1, KDM1A, KHDRBS1, KIAA0232, KIF11, KIF1A, KIF20B, KIF21A, KIF2A, KIF2C, KIF4A, KIF5B, KIFC1, KLC1, KLC2, KLC4, KLK3, KNL1, KPNA2, KPNB1, KRT1, KRT10, KRT13,
KRT14, KRT16, KRT5, KRT6A, KRT6B, KRT9, LAMP1, LAS1L, LAT, LDB3, LENG9, LGMN, LGR5, LIMS1, LIN7C, LMNA, LMO7, LRCH4, LRP10, LRRC1, LRRC40, LRWD1, MACF1, MAD1L1, MAD2L1,
MAGEE2, MAP2K3, MAP2K4, MAP2K7, MAP7, MAPK1, MAPK14, MAPK3, MAPK7, MAPK8, MAPK8IP3, MAPKAPK3, MAPRE1, MARK2, MATR3, MCM2, MDN1, MED12, MED12L, MED16, MED4, MELK, MIA2, MOSPD2, MPP2,
MRE11, MSH2, MSH6, MTA2, MTA3, MTOR, MTREX, MVP, MYBBP1A, MYH9, MYL4, MYLK3, MYO15B, MYO7B, MYOF, NACC1, NAPG, NAT10, NBN, NCAPD2, NCAPG, NCAPH, NCOA3, NCOR1, NDC80,
NELFB, NF1, NFKB2, NIBAN2, NIPBL, NLRC4, NONO, NPHS1, NPM1, NRAS, NRBP1, NRG1, NSF, NSMCE3, NSUN5, NUDC, NUDT21, NUF2, NUP107, NUP155, NUP50, NUP93, OBSL1, OR2T6, OR3A2,
OR8D2, ORC2, ORC3, OSBP, OSBPL10, OXSR1, PAK4, PALB2, PARP1, PARVA, PARVB, PAWR, PCBP1, PCBP2, PCDH1, PCED1B, PCNT, PDCD4, PDCD6, PDCD6IP, PDE4B, PDLIM7, PDS5A, PDS5B, PDZRN4,
PEG3, PELO, PF4V1, PFKM, PFKP, PGAM5, PHB1, PHB2, PHC3, PHGDH, PICALM, PIK3C2B, PIK3R1, PIN1, PIP5K1C, PITPNA, PITPNB, PKN2, PLA2G4A, PLA2G4B, PLA2G4F, PLAG1, PLEC, PLEK2, PLEKHA2,
PLEKHA5, PLEKHA7, PLEKHF2, PLEKHG3, PLEKHH1, PLIN3, PLK1, PLRG1, PLS1, PNN, POLD1, POLR1C, POLR3D, POLR3E, PPBP, PPFIA1, PPM1A, PPM1D, PPP1CA, PPP1CB, PPP1R7, PPP1R9B, PPP2CA, PPP2R1A, PPP2R3C,
PPP4R3A, PPP5C, PRAF2, PRCC, PRKAB1, PRKAG1, PRKAR2A, PRKCD, PRKDC, PRP4K, PRPF19, PRPF3, PRPF6, PRPF8, PRSS1, PRSS3, PRSS3P2, PSEN1, PSMC1, PSMC2, PSMC3, PSMC4, PSMC5, PSMC6, PSMD1,
PSMD11, PSMD12, PSMD13, PSMD2, PSMD3, PSTPIP2, PTBP1, PTBP2, PTBP3, PTK2, PTP4A1, PTPN1, PUM1, QTRT2, RAB10, RAB11B, RAB13, RAB14, RAB17, RAB18, RAB19, RAB1A, RAB21, RAB23, RAB2A,
RAB33B, RAB35, RAB3GAP1, RAB43, RAB5A, RAB5B, RAB5C, RAB6A, RAB7A, RAB8A, RAB9A, RABAC1, RABEP1, RABL3, RABL6, RAC1, RACGAP1, RACK1, RAD18, RAD50, RALA, RALB, RALY, RAN, RANBP1,
RANBP17, RANBP2, RANBP3, RANGAP1, RAP1A, RAP1GDS1, RAP2B, RAPGEF4, RASL11A, RAVER1, RBBP4, RBBP5, RBBP7, RBM17, RBM39, RBM4, RBM45, RBM7, RBMX, RBX1, RCOR1, RESF1, RFC2, RFC3, RFC4,
RFC5, RFX1, RFX5, RHEB, RHOA, RHOT1, RHOT2, RIF1, RIMS1, RINT1, RLF, RMND1, RNF130, RNF17, RNF32-DT, ROCK2, RPL13, RPL22, RPL24, RPL31, RPLP0, RPS13, RPS6KA4, RPS6KA5, RPS6KB2,
RRAS2, RSF1, RSU1, RTCB, RTN3, RUVBL1, RUVBL2, RXRB, RYR2, SACM1L, SACS, SAPCD2, SAR1A, SART1, SCAF1, SCAF8, SCAMP1, SCAMP2, SCAMP3, SCARB2, SCFD1, SCFD2, SCN5A, SCP2, SCRIB,
SCYL2, SDF4, SEC22B, SEC23A, SEC24C, SEC31A, SEC61A1, SEC61B, SEH1L, SEL1L, SEM1, SENP3, SEPTIN10, SEPTIN11, SEPTIN14, SEPTIN2, SEPTIN7, SEPTIN8, SEPTIN9, SERPING1, SETX, SF3A1, SF3A2, SF3A3, SF3B1,
SF3B2, SF3B3, SFI1, SFPQ, SFT2D3, SGK3, SGO2, SH3BP5, SHB, SHC1, SHROOM3, SIGMAR1, SIN3A, SKP1, SLA2, SLC1A5, SLC25A13, SLC25A33, SLC30A9, SLC9A8, SMAD2, SMAD4, SMARCA5, SMARCAD1, SMARCB1,
SMARCC1, SMARCC2, SMARCD1, SMARCE1, SMC1A, SMC2, SMC3, SMC4, SMCHD1, SMN2, SNAP23, SNAPC4, SNF8, SNPH, SNRNP200, SNRNP40, SNRNP70, SNRPA, SNRPA1, SNRPD1, SNRPD3, SNRPE, SNW1, SNX1, SNX12,
SNX13, SNX14, SNX2, SNX3, SNX4, SNX5, SORBS3, SPAST, SPATA31A7, SPECC1L, SPEN, SPTAN1, SPTBN1, SREK1, SRP54, SRP68, SRP72, SRRM1, SRSF1, SRSF4, SRSF7, SSUH2, ST13, STAB1, STAG1,
STAG2, STAM, STAMBPL1, STARD10, STARD5, STAT1, STAT3, STEAP3, STK24, STOML2, STX12, STX16, STX17, STX18, STX3, STX4, STX5, STXBP2, STXBP3, SUGT1, SUMO1, SUPT16H, SWAP70, SYK, SYMPK,
SYNE2, SYNJ2BP, TAF15, TAF5L, TAGLN2, TANC2, TAP1, TAP2, TARDBP, TBC1D4, TBL1XR1, TCP1, TEC, TES, TFRC, THAP1, THRAP3, TIAL1, TIAM1, TJP1, TJP2, TLN1, TM9SF1, TMED10, TMOD3,
TMPO, TNFAIP2, TNFAIP8, TNPO1, TOM1, TP53BP2, TPR, TPX2, TRAP1, TRAPPC11, TRAPPC3, TRAPPC4, TRIM21, TRIM24, TRIM28, TRIP13, TRMT1L, TRRAP, TRUB1, TSC22D1, TSG101, TTN, TTPAL, TTR, TUBA1C,
TUBA4A, TUBB, TUBB4B, TUBG1, TUBGCP2, TUBGCP3, TUBGCP4, TWF1, TWF2, TXLNA, TXLNG, U2AF1, U2AF2, U2SURP, UBA5, UBC, UBE2M, UBE2N, UBE2S, UBL4A, UBN1, UCHL3, UCHL5, UHRF1, ULK3,
UMPS, UNC45A, UNC93B1, UPF1, UPF2, URGCP, USE1, USH1C, USO1, USP10, USP24, USP39, USP8, USP9X, VAC14, VAMP3, VAMP7, VAMP8, VAPA, VAPB, VASP, VAV2, VCL, VIM, VIPAS39,
VPS16, VPS18, VPS25, VPS26A, VPS28, VPS29, VPS33A, VPS33B, VPS35, VPS36, VPS37B, VPS4A, VPS4B, VPS51, VTA1, VTI1A, WASF2, WASHC2A, WASL, WDR18, WDR33, WRNIP1, XPO4, XPO5, XPO7,
XPOT, XRN2, YEATS4, YLPM1, YWHAE, ZBTB7C, ZC3HC1, ZFPL1, ZFYVE1, ZNF232, ZNF292, ZNF638, ZW10, ZWILCH, ZWINT
